microRNA set: UBE2A
Species: Homo sapiens
Database: miEAA, NPInter mature

microRNAs (41):
- hsa-miR-1226-3p
- hsa-miR-129-2-3p
- hsa-miR-1305
- hsa-miR-130a-3p
- hsa-miR-130b-3p
- hsa-miR-182-3p
- hsa-miR-19a-3p
- hsa-miR-19b-1-5p
- hsa-miR-2052
- hsa-miR-2113
- hsa-miR-301a-3p
- hsa-miR-301b-3p
- hsa-miR-3115
- hsa-miR-3140-3p
- hsa-miR-3148
- hsa-miR-3151-5p
- hsa-miR-3179
- hsa-miR-3190-5p
- hsa-miR-409-3p
- hsa-miR-4295
- hsa-miR-454-3p
- hsa-miR-485-3p
- hsa-miR-493-3p
- hsa-miR-518a-3p
- hsa-miR-527
- hsa-miR-542-3p
- hsa-miR-548a-3p
- hsa-miR-548c-3p
- hsa-miR-548e-3p
- hsa-miR-548f-3p
- hsa-miR-548m
- hsa-miR-548t-5p
- hsa-miR-549a-3p
- hsa-miR-573
- hsa-miR-581
- hsa-miR-586
- hsa-miR-602
- hsa-miR-653-5p
- hsa-miR-744-3p
- hsa-miR-891b
- hsa-miR-939-5p
